# positive regulation of organ growth

Organism: Mus musculus
Source: Gene Ontology annotations
Aspect: biological process
Evidence codes: IDA direct assay; IGI genetic interaction; IMP mutant phenotype

Any process that activates or increases the frequency, rate or extent of growth of an organ of an organism.

Genes annotated directly (14):
- Serp1 (stress-associated endoplasmic reticulum protein 1): acts upstream of or within, IMP PMID:16415102
- Fgf8 (fibroblast growth factor 8): acts upstream of or within, IGI with Tbx1 (positively regulates organ growth) PMID:19389367; IMP (positively regulates organ growth) PMID:19389367
- Ybx3 (Y box protein 3): acts upstream of or within, IMP PMID:16954378
- Il7 (interleukin 7): acts upstream of or within, IGI with Rag2 (positively regulates organ growth) PMID:9252127; IMP (positively regulates organ growth) PMID:9252127
- Akt1 (Akt serine/threonine kinase 1): acts upstream of or within, IMP PMID:15713641
- Agt (angiotensinogen): acts upstream of or within, IMP PMID:12660889; IDA (positively regulates organ growth) PMID:16374517
- Smo (smoothened, frizzled class receptor): involved in, IMP PMID:24548465
- Hlx (H2.0-like homeobox): acts upstream of or within, IMP (positively regulates organ growth) PMID:8557196
- Arx (aristaless related homeobox): acts upstream of or within, IMP (positively regulates organ growth) PMID:15677725
- Sash3 (SAM and SH3 domain containing 3): acts upstream of or within, IMP PMID:16227612
- Rag2 (recombination activating gene 2): acts upstream of or within, IGI with Il7 (positively regulates organ growth) PMID:9252127; IMP (positively regulates organ growth) PMID:9252127
- Cacna2d2 (calcium channel, voltage-dependent, alpha 2/delta subunit 2): acts upstream of or within, IMP (positively regulates organ growth) PMID:9349522
- Yap1 (yes-associated protein 1): acts upstream of or within, IDA (positively regulates organ growth) PMID:17980593
- Igf2 (insulin-like growth factor 2): involved in, IMP PMID:29440408

Further genes annotated to more specific terms (51):
- Acacb (acetyl-Coenzyme A carboxylase beta)
- Adrb1 (adrenergic receptor, beta 1)
- Akap6 (A kinase anchor protein 6)
- Bmp10 (bone morphogenetic protein 10)
- Bmpr1a (bone morphogenetic protein receptor, type 1A)
- Ccn4 (cellular communication network factor 4)
- Ccnb1 (cyclin B1)
- Ccnd2 (cyclin D2)
- Cdk1 (cyclin dependent kinase 1)
- Cdk20 (cyclin dependent kinase 20)
- Ddx39b (DEAD box helicase 39b)
- Edn1 (endothelin 1)
- Ep300 (E1A binding protein p300)
- Erbb4 (erb-b2 receptor tyrosine kinase 4)
- Fdps (farnesyl diphosphate synthetase)
- Fgf2 (fibroblast growth factor 2)
- Fgf9 (fibroblast growth factor 9)
- Fgfr1 (fibroblast growth factor receptor 1)
- Fgfr2 (fibroblast growth factor receptor 2)
- Gata4 (GATA binding protein 4)
- Gata6 (GATA binding protein 6)
- Gli1 (GLI-Kruppel family member GLI1)
- Hamp (hepcidin antimicrobial peptide)
- Hamp2 (hepcidin antimicrobial peptide 2)
- Hey2 (hairy/enhancer-of-split related with YRPW motif 2)
- Igf1 (insulin-like growth factor 1)
- Mapk1 (mitogen-activated protein kinase 1)
- Mapk14 (mitogen-activated protein kinase 14)
- Mef2c (myocyte enhancer factor 2C)
- Mtor (mechanistic target of rapamycin kinase)
- Ncam1 (neural cell adhesion molecule 1)
- Notch1 (notch 1)
- Nr3c1 (nuclear receptor subfamily 3, group C, member 1)
- Nrg1 (neuregulin 1)
- Parp2 (poly (ADP-ribose) polymerase family, member 2)
- Pim1 (Pim1, proto-oncogene, serine/threonine kinase)
- Pin1 (peptidyl-prolyl cis/trans isomerase, NIMA-interacting 1)
- Pin1rt1 (peptidyl-prolyl cis/trans isomerase, NIMA-interacting 1, retrogene 1)
- Prox1 (prospero homeobox 1)
- Rbpj (recombination signal binding protein for immunoglobulin kappa J region)
- Sirt1 (sirtuin 1)
- Slc25a4 (solute carrier family 25 (mitochondrial carrier, adenine nucleotide translocator), member 4)
- Tbx1 (T-box 1)
- Tbx2 (T-box 2)
- Tbx20 (T-box 20)
- Tbx5 (T-box 5)
- Tgfbr3 (transforming growth factor, beta receptor III)
- Trip10 (thyroid hormone receptor interactor 10)
- Wnt2 (WNT family member 2)
- Wt1 (WT1 transcription factor)
- Zfpm2 (zinc finger protein, multitype 2)

Identifier: GO:0046622
Parent terms: is a regulation of organ growth; is a positive regulation of developmental growth; is a positive regulation of multicellular organismal process
Regulates: positively regulates organ growth
Child terms with annotated genes: positive regulation of heart growth (52)
